Organism: Mus musculus
Source: miEAA, GO Annotations indirect mature

microRNAs (160):
mmu-let-7b-5p, mmu-let-7i-5p, mmu-miR-101a-3p, mmu-miR-101b-3p, mmu-miR-106a-5p, mmu-miR-106b-5p, mmu-miR-1187, mmu-miR-1191a, mmu-miR-1192, mmu-miR-1198-5p, mmu-miR-1199-5p, mmu-miR-122-5p, mmu-miR-124-3p, mmu-miR-125b-2-3p, mmu-miR-125b-5p, mmu-miR-1264-3p, mmu-miR-126a-3p, mmu-miR-129-5p, mmu-miR-1298-5p, mmu-miR-130a-3p, mmu-miR-133a-3p, mmu-miR-135a-5p, mmu-miR-135b-5p, mmu-miR-141-3p, mmu-miR-142a-3p,
mmu-miR-144-3p, mmu-miR-146a-5p, mmu-miR-149-5p, mmu-miR-150-5p, mmu-miR-155-5p, mmu-miR-15a-5p, mmu-miR-16-5p, mmu-miR-17-3p, mmu-miR-17-5p, mmu-miR-181a-5p, mmu-miR-181b-5p, mmu-miR-185-5p, mmu-miR-186-5p, mmu-miR-1896, mmu-miR-1897-5p, mmu-miR-18a-5p, mmu-miR-1934-5p, mmu-miR-1948-3p, mmu-miR-199a-3p, mmu-miR-199b-3p, mmu-miR-19b-3p, mmu-miR-1a-3p, mmu-miR-1b-5p, mmu-miR-200a-3p, mmu-miR-203-3p,
mmu-miR-203-5p, mmu-miR-204-5p, mmu-miR-20a-5p, mmu-miR-20b-5p, mmu-miR-211-5p, mmu-miR-215-5p, mmu-miR-223-3p, mmu-miR-224-5p, mmu-miR-23a-3p, mmu-miR-23b-3p, mmu-miR-24-2-5p, mmu-miR-24-3p, mmu-miR-26a-5p, mmu-miR-27a-3p, mmu-miR-27b-3p, mmu-miR-2861, mmu-miR-297a-5p, mmu-miR-29a-3p, mmu-miR-29b-3p, mmu-miR-301b-3p, mmu-miR-3061-3p, mmu-miR-3065-5p, mmu-miR-3072-3p, mmu-miR-3082-3p, mmu-miR-3090-5p,
mmu-miR-30a-5p, mmu-miR-30c-5p, mmu-miR-30e-5p, mmu-miR-324-3p, mmu-miR-327, mmu-miR-329-3p, mmu-miR-335-3p, mmu-miR-338-3p, mmu-miR-338-5p, mmu-miR-340-5p, mmu-miR-344d-3p, mmu-miR-344e-3p, mmu-miR-346-3p, mmu-miR-3473a, mmu-miR-34b-5p, mmu-miR-34c-5p, mmu-miR-362-3p, mmu-miR-362-5p, mmu-miR-370-3p, mmu-miR-374b-5p, mmu-miR-375-3p, mmu-miR-378b, mmu-miR-381-3p, mmu-miR-3963, mmu-miR-410-3p,
mmu-miR-410-5p, mmu-miR-425-5p, mmu-miR-434-3p, mmu-miR-451a, mmu-miR-455-3p, mmu-miR-466a-5p, mmu-miR-466b-3p, mmu-miR-466c-3p, mmu-miR-466d-5p, mmu-miR-466e-5p, mmu-miR-466f, mmu-miR-466f-3p, mmu-miR-466f-5p, mmu-miR-466h-5p, mmu-miR-466i-3p, mmu-miR-466i-5p, mmu-miR-466j, mmu-miR-466k, mmu-miR-466m-3p, mmu-miR-466m-5p, mmu-miR-466n-5p, mmu-miR-466o-3p, mmu-miR-466p-3p, mmu-miR-466p-5p, mmu-miR-466q,
mmu-miR-467f, mmu-miR-467g, mmu-miR-494-3p, mmu-miR-495-3p, mmu-miR-499-5p, mmu-miR-501-5p, mmu-miR-503-5p, mmu-miR-5098, mmu-miR-5101, mmu-miR-511-3p, mmu-miR-539-3p, mmu-miR-541-5p, mmu-miR-543-3p, mmu-miR-615-5p, mmu-miR-653-5p, mmu-miR-669b-5p, mmu-miR-669f-3p, mmu-miR-669m-5p, mmu-miR-673-5p, mmu-miR-680, mmu-miR-684, mmu-miR-686, mmu-miR-687, mmu-miR-690, mmu-miR-694,
mmu-miR-712-5p, mmu-miR-714, mmu-miR-741-3p, mmu-miR-758-3p, mmu-miR-7b-5p, mmu-miR-882, mmu-miR-9-5p, mmu-miR-92a-3p, mmu-miR-93-5p, mmu-miR-98-5p

microRNA set: positive regulation of osteoblast differentiation (GO:0045669)
